Organism: Drosophila melanogaster
Source: TFLink, small- and large-scale evidence

Targets (22):
- sgg (shaggy)
- CG16956-RA
- sm (smooth)
- CG12929-RB
- CG16956 (uncharacterized protein)
- CG6763 (uncharacterized protein)
- eIF2Bbeta (eukaryotic translation initiation factor 2B subunit beta)
- RpS3A (Ribosomal protein S3A)
- CG42784 (uncharacterized protein)
- Gprk2 (G protein-coupled receptor kinase 2)
- PNPase (Polynucleotide phosphorylase)
- CG13566-RA
- Fmo-1 (Flavin-containing monooxygenase 1)
- Ugalt (UDP-galactose transporter)
- t-cup (tetleys-cup)
- CG43850 (uncharacterized protein)
- CG12929 (uncharacterized protein)
- gish (gilgamesh)
- CG13566 (uncharacterized protein)
- CG5541 (uncharacterized protein)
- RpL31 (Ribosomal protein L31)
- CG12929-RA

Transcription factor: Dmel\CG12071 (uncharacterized protein)
